GO term: negative regulation of osteoclast differentiation
Species: Sus scrofa
Database: Gene Ontology annotations
Description: Any process that stops, prevents, or reduces the frequency, rate or extent of osteoclast differentiation.
Identifier: GO:0045671
Synonyms: down regulation of osteoclast differentiation; down-regulation of osteoclast differentiation; downregulation of osteoclast differentiation
Parent terms: is a negative regulation of myeloid leukocyte differentiation; is a regulation of osteoclast differentiation
Regulates: negatively regulates osteoclast differentiation
Child terms with annotated genes: negative regulation of osteoclast development (3)
Aspect: biological process
Evidence codes: IBA biological aspect of ancestor; IEA electronic annotation; ISS sequence or structural similarity

Genes annotated directly (3):
- GPR137B (G protein-coupled receptor 137B): involved in, IBA
- TMEM178A (transmembrane protein 178A): involved in, IBA; IEA
- CCL3L1 (chemokine (C-C motif) ligand 3-like 1): involved in, ISS

Genes annotated directly: involved in, IEA (7):
GPR55, LRRC17, FSTL3, MAFB, FBN1, TCTA, TNFAIP6

Further genes annotated to more specific terms (2):
- FBXW7 (F-box and WD repeat domain containing 7)
- LTF (lactotransferrin)
